# hsa05020 Prion diseases

Organism: Homo sapiens
Source: miEAA, miRWalk Pathways mature

microRNAs (77):
hsa-let-7a-5p, hsa-let-7b-5p, hsa-miR-1-3p, hsa-miR-101-3p, hsa-miR-10a-5p, hsa-miR-10b-5p, hsa-miR-1180-3p, hsa-miR-122-5p, hsa-miR-124-3p, hsa-miR-125a-5p, hsa-miR-128-3p, hsa-miR-129-5p, hsa-miR-130b-3p, hsa-miR-144-3p, hsa-miR-146a-5p, hsa-miR-148a-3p, hsa-miR-148b-3p, hsa-miR-155-5p, hsa-miR-15a-5p, hsa-miR-15b-5p, hsa-miR-16-5p, hsa-miR-181a-5p, hsa-miR-183-5p, hsa-miR-186-5p, hsa-miR-191-5p,
hsa-miR-192-5p, hsa-miR-193a-3p, hsa-miR-193b-3p, hsa-miR-196b-5p, hsa-miR-197-3p, hsa-miR-199a-3p, hsa-miR-19b-3p, hsa-miR-204-5p, hsa-miR-205-5p, hsa-miR-21-5p, hsa-miR-210-3p, hsa-miR-215-5p, hsa-miR-22-3p, hsa-miR-23b-3p, hsa-miR-24-3p, hsa-miR-26a-5p, hsa-miR-26b-5p, hsa-miR-27b-3p, hsa-miR-28-5p, hsa-miR-296-5p, hsa-miR-29c-3p, hsa-miR-30a-5p, hsa-miR-30c-5p, hsa-miR-320a-3p, hsa-miR-320b,
hsa-miR-326, hsa-miR-331-3p, hsa-miR-335-5p, hsa-miR-34a-5p, hsa-miR-34b-3p, hsa-miR-34c-5p, hsa-miR-365a-3p, hsa-miR-375-3p, hsa-miR-377-3p, hsa-miR-378a-3p, hsa-miR-423-3p, hsa-miR-424-5p, hsa-miR-449a, hsa-miR-483-5p, hsa-miR-484, hsa-miR-497-5p, hsa-miR-504-5p, hsa-miR-615-3p, hsa-miR-7-5p, hsa-miR-744-5p, hsa-miR-766-3p, hsa-miR-769-5p, hsa-miR-92a-3p, hsa-miR-92b-3p, hsa-miR-93-3p,
hsa-miR-93-5p, hsa-miR-98-5p
